# KCTD2

Organism: Homo sapiens
Source: Harmonizome dataset Pathway Commons Protein-Protein Interactions
Set type: interacting protein
Association: protein-protein associations from low-throughput or high-throughput protein-protein interaction data
Measurement: association by data aggregation

potassium channel tetramerization domain containing 2.  (NCBI Entrez Gene Database, 23510)

Genes (7):
- KCTD5 (potassium channel tetramerization domain containing 5)
- NPM1 (nucleophosmin 1)
- CUL3 (cullin 3)
- TDRD3 (tudor domain containing 3)
- CKAP5 (cytoskeleton associated protein 5)
- UBC (ubiquitin C)
- GTPBP4 (GTP binding protein 4)

Link: http://www.ncbi.nlm.nih.gov/gene/23510
